Transcription factor: ZNF35 (zinc finger protein 35)
Species: Homo sapiens
Database: ChEA3 tissue library, other lower GI
Content: genes co-expressed with the factor in samples of this tissue

Co-expressed genes (300):
USP37 POU2F1 CCDC83 GTF3C3 MTBP SLC25A32 KLHL11 REST HAUS6 TAS2R19 ZNF148 TRDMT1 ZNF93 BBS9 NPAT ZNF614 KIAA0586 RP11-244H3.4 DNM3 SBNO1 CAMSAP2 KLHL7 BAG4 TOGARAM1 ZNF184
ZFP30 FER PTPN4 ZNF260 WNK3 CHML ATP11C SLX4IP SUV39H2 ZNF280B IPO11 STIL SPDYE10 ZNF569 ZW10 TMLHE ZNF594 ZFX ZNF286A DYNC2H1 TRIM23 GRIN3A ZNF780A ZNF81 ZBTB24
RBL1 ARID2 ATP7A PCM1 MSH3 FZD3 CLOCK SMAD5 MLH3 ZNF695 ZNF451 QSER1 RNGTT MIB1 FRS2 ATF7IP FBXL4 RIF1 EMSY ZNF480 RFTN2 RPL7P11 ZNF141 SENP6 RBBP9
DDX20 KIF2A QTMAN ALKBH8 PBRM1 ZNF484 AP4E1 EVI5 TRNT1 ZNF644 ERCC6L2 NAA16 NAA35 ZZZ3 SMARCAD1 ARHGAP28 ZNF510 ZNF699 SENP1 RSPRY1 ACVR2B GORAB MFAP3 AEBP2 DNA2
TRIM33 WDR41 ZNF721 C4orf46 ZNF518B ASB4 LRCH2 APPBP2 ASF1A RARS2 WDR36 GULP1 ZNF502 RP11-255H23.2 TRMT5 SAMD12 RO60 OR11A1 GYPE NEDD1 EPHA6 WWC2 CHM RASA1 PIAS2
SRFBP1 MRPL42 MRPS30 PPIP5K2 ZNF420 LIN9 RLIM SP4 LTN1 TAS2R14 ZNF678 TAF2 TMEM106B ZNF585B MGA PPAT DNAH14 PCNX4 USP45 GPR180 DZIP1 PIGN TAS2R15P AHCTF1 KDM5B
SKIDA1 TSEN15 ERI1 ZFR RUFY2 ZNF354C MANEA TAS2R31 UGGT2 STAG1 ZMYM5 SLC30A6 BTRC GMPS WDHD1 SLC39A10 ZFP28 POLA1 PCDH15 CSRNP3 MAPK8 AC073052.1 KATNAL1 ITCH KLHL28
NKAIN2 MINDY3 HCFC2 VEZT ZNF226 ZFP1 ZNF852 RFX7 ZNF134 PACRGL TAS2R64P HECTD2 PRKAA2 TET1 MYNN SDE2 KPNA4 ZFAND4 MAPK10 ZNF84 CRYZP1 PYGO1 TMC2 NMD3 ST7L
MALT1 ERCC6 HACE1 VNN3P ZBED6 RP11-722G7.1 MAK16 KCNV1 ALG10B GEMIN5 RP11-536C10.3 TAF1B DICER1 RICTOR FAM114A2 SCML2 CARF ZNF658B LECT2 IFNW1 MAP3K7 ATF6 PHF20L1 PAPOLG BEND6
ZNF638 ICE2 RAB33B THNSL1 BRWD1 PRDM5 SCFD1 RP11-749H20.3 GUF1 XPO4 RP11-342L8.2 TSNAX-DISC1 OSBPL8 SAMTOR RP11-824M15.3 TTLL5 THAP6 LNPK TAF9B MEX3C TUBE1 UTP20 ST6GALNAC3 KANSL1L ERCC6L
ZNF112 TTC3 FKTN TRAF6 RP11-694O4.1 CNOT4 MATR3 NLGN1 ATRX FANCM MCM8 AC000367.1 CEP170 RPS6KC1 MED13 GGNBP1 EPC2 ANKAR CCDC88A AC004980.10 CDH12P2 ZNF175 CHIC1 MON2 ZNF146
XXBAC-B562F10.11 LRP6 SMC6 GPR83 HEATR1 ABI2 LATS1 ZNF800 AL596220.1 KIF20B PHC3 SCAF11 PLEKHA8 SHPRH MARS2 LIN7C RGPD3 ZGRF1 TOPBP1 GPR85 DCUN1D4 PTAR1 EPM2AIP1 UBE3A TMEM184C
